# Hodgkin Disease

Organism: Homo sapiens
Source: Harmonizome dataset HuGE Navigator Gene-Phenotype Associations
Set type: phenotype
Association: gene-phenotype associations by automated GWAS curation
Measurement: genetic association by text-mining

A lymphoma that is marked by the presence of a type of cell called the Reed-Sternberg cell. (Human Disease Ontology, DOID_8567)

Genes (216):
ABCB1, AICDA, APEX1, ATM, BAX, BCL10, BCL2, BCL2A1, BCL2L1, BCL2L10, BCL2L11, BCL2L2, BCL6, BCL7A, BCL7C, BLM, BLMH, BMF, BRCA1, BRCA2, CASP1, CASP14, CASP2, CASP3, CASP4,
CASP5, CASP6, CASP7, CASP8, CASP8AP2, CASP9, CCL17, CCND1, CCNH, CD14, CD28, CD4, CD40, CD5, CD70, CD79A, CD79B, CD81, CFLAR, CHEK2, CHUK, CXCL12, CXCL8, CXCR1, CXCR2,
CYP1A1, CYP2C9, CYP2D6, CYP2E1, CYP3A4, EOMES, EPHX1, ERAP1, ERCC1, ERCC2, ERCC3, ERCC5, ERCC6, FADD, FAS, FASLG, FCGR2A, FGFR2, GATA3, GPX1, GPX2, GPX3, GPX4, GSTA1, GSTM1,
GSTP1, GSTT1, HBS1L, HCG9, HLA-A, HLA-B, HLA-C, HLA-DPB1, HLA-DQA1, HLA-DQB1, HLA-DRA, HLA-DRB1, HPSE, ICAM1, IFNG, IKBKB, IL10, IL10RA, IL10RB, IL12A, IL12B, IL12RB1, IL12RB2, IL13, IL15,
IL18, IL19, IL1A, IL1B, IL1R1, IL1R2, IL1RN, IL2, IL4, IL4R, IL5, IL6, IL6R, IL6ST, IL9, IRF4, JAK3, KRT81, LIG1, LIG3, LIG4, LMO2, LTA, LTC4S, MDM2,
MGMT, MICB, MLH1, MRE11, MS4A2, MTHFR, MTR, MYB, MYC, MYD88, NBN, NFKB1, NFKB2, NFKBIA, NFKBIE, NFRKB, NQO1, OGG1, PARP1, PIM1, POLB, PPARG, PRKDC, PTGS2, PTPN1,
PVT1, RAD50, RAD51, RAD54L, RAG1, RAG2, REL, RELA, RELB, RIPK1, RIPK2, RPL13P2, SHMT1, SOCS1, STAT1, STAT3, STAT5A, STAT6, TANK, TARBP2, TGFB1, TLR1, TLR10, TLR2, TLR3,
TLR4, TLR6, TLR7, TLR8, TLR9, TNF, TNFRSF10A, TNFRSF10B, TNFRSF10C, TNFRSF10D, TNFRSF12A, TNFRSF13B, TNFRSF13C, TNFRSF14, TNFRSF18, TNFRSF9, TNFSF10, TNFSF13, TNFSF14, TNFSF18, TNFSF4, TNFSF8, TNFSF9, TP53, TP53I3,
TRADD, TRAF2, TRAF5, TRAF6, TYMS, UGT1A1, UGT1A6, VCAM1, VEGFA, WRN, XPC, XPO5, XRCC1, XRCC2, XRCC3, XRCC4
